Ovary OVCAR-3 BTO:0000812 P001747
Homo sapiens, Enrichr library ProteomicsDB 2020

Set type: proteins with high abundance in a cell line or tissue by mass spectrometry
Resource: https://www.proteomicsdb.org/

Genes (398):
RAB10, HSPA4, VTA1, HADH, L1CAM, SYNGR2, KPNB1, FAM162A, DLG3, GANAB, YWHAH, SDF2, NDUFB11, VAPA, ISOC2, ANXA13, SARS2, PHB1, TMED9, DYNC1I1, IPO4, ATP5F1B, AGPS, SPTBN2, GBA2,
TMED4, ATP5PO, NIPSNAP1, OPHN1, ESYT1, HSPB1, FKBP3, RER1, SLC25A1, DNAH10, MTRF1, PTTG1IP, DIABLO, GOSR2, RAB12, MTX1, SREBF2, NDUFS3, DCXR, RDH11, PPA2, TOMM22, PTMS, GFM2, ARHGDIA,
ASAH1, NPC2, RAB4A, RAB40C, ECI1, MARCHF5, VAMP3, KDM5B, SCD5, PGRMC1, NDUFV2, NCAM1, VAPB, TNRC18, GLDC, TBX3, RAB5C, EPC1, MED29, TMEM11, LARP6, JAGN1, FBXO11, NDUFB6, COL12A1,
LMTK2, HSPA9, GLT8D1, RALA, PPL, SLC25A6, TMEM41B, SRP19, CLDN7, COL18A1, PLXNA2, ITGB8, GNPDA1, REST, TTC21B, RAB3D, SF3A1, RAB21, ANP32A, LRPPRC, TIMMDC1, CDV3, ZDHHC13, SLC25A11, NCSTN,
SURF1, GOLGB1, CTNNA2, PPIB, USP40, EVI5, FAM3C, UBE2V2, YAF2, HMGB3, GTF2IRD1, RAB32, POP1, HSD17B10, FAAP100, MDH2, MGST2, TPD52, SUMO2, TMX1, LAMP1, LPIN3, YWHAZ, TPI1, EFNB2,
MANSC1, AK4, TMED10, LEMD3, SNX14, FKBP7, SUCLG1, RNF5, TMEM147, ZHX2, CA2, SRPRB, UGGT1, RAB2A, BRPF3, ICMT, BAD, FUNDC2, SARNP, TMED1, UBQLN4, CSPP1, ANXA9, KDM6A, SCO1,
MOGS, PLXNA1, PLXND1, TPCN1, RAB14, GFM1, RAB7A, SFT2D3, ACOT8, GGCX, LONP1, MAL2, PSEN1, LENG1, ECH1, AHDC1, EGFR, FAHD1, EMC3, LAMTOR1, ELMOD2, DPCD, NF1, AGRN, SGF29,
RGL2, RUVBL1, ERP29, BARD1, TNRC6C, PUS7L, NABP2, MAPRE1, MTHFD2, MBOAT7, TM4SF1, CFL2, PPIF, RAB13, HEXB, OCIAD2, ARHGAP39, TWF1, MIX23, SCRIB, HM13, YWHAQ, TMEM33, STMN2, TFRC,
BCOR, TRAM1, AGMAT, MEST, HSD17B8, HSPD1, YIF1A, PEDS1, TRIM28, POLI, ACTN4, ATP5PB, SCPEP1, NDUFB10, DHRS7, CSTF2, GALNT3, CACYBP, RDH13, TIMM17A, CRIP2, EDEM3, SLC25A13, SIK2, HSCB,
KIAA0319L, AK2, XRCC5, LAMA5, PRKDC, TOMM20, ATP5F1D, PPA1, PGRMC2, ABCB6, SUPT6H, SUPT5H, LMAN2, BAHD1, SFXN1, UBE2J2, SENP6, CBR4, TIMCC, SNX12, GFER, MAFK, NAB1, CTSD, SEC22B,
CCNH, NIPA1, CSE1L, PDIA4, SLC25A32, RAB34, PIGX, TAF10, TBCB, CYC1, REEP5, BCAM, YWHAG, PRDX3, ARHGAP29, ADAM10, CLNS1A, CMTM7, NFU1, RAB25, YWHAB, TENM3, PHF12, TMEM165, CLPP,
HAPLN1, SNAPC4, HMGB2, PPP1R14A, PLP2, FAAH2, BRWD1, HMOX2, TIMM50, ATP1A1, DMAC2L, ABCA13, DHRS4, LCLAT1, CD47, ABHD10, CNPY2, CD9, FUBP1, SAMD4B, VDAC3, ADAT1, CYP4F22, TRERF1, YEATS2,
DPM1, RDH14, PROX1, UBE2V1, LAMA3, LIN7C, YIF1B, CDK5RAP2, HSP90B1, ECHS1, STMN1, TPR, USO1, CLDN3, ODF2, ZC3H6, SDF2L1, ANXA2, ANP32E, BCAP31, CBFA2T2, ENDOG, HSD17B12, AGTRAP, AK3,
LYST, RAB6B, KHSRP, HIGD1A, PHF21A, FLNA, GART, HACD3, RPN1, RAB5A, GRPEL1, KRT79, NLRX1, RAB5B, CYB561D2, IRF2BPL, SLC25A5, PPIC, ATR, SPCS3, SLC25A3, TSFM, GNB1, NDEL1, LATS1,
CASZ1, RAB6A, VDAC2, STARD13, AKAP12, MFN2, FAF2, SPINT2, RPRD1B, CELSR1, UBA2, AHNAK, TMPO, NIPSNAP2, MSH2, SLC25A10, ALG8, PDIA3, PPP1CA, ETFB, ATP2A2, ORMDL3, FCER1G, ARPC4, ZBTB2,
MLEC, MGST1, AP1S1, RAB23, VDAC1, SELENOI, BCL2L12, MAPK1IP1L, TPD52L2, UBIAD1, BUD13, PLD3, CTNNA1, ANP32B, PPT1, NUDT21, PODXL, PTBP1, KTN1, RAB1B, GSTK1, PXMP2, DDX42
